Protein-tyrosine phosphatase eta (HPTP)
Therapeutic Target Database, patented-recorded target

Gene: PTPRJ
Synonyms: Receptor-type tyrosine-protein phosphatase eta; R-PTP-eta; R-PTP-J; Protein-tyrosine phosphatase receptor type J; HPTP eta; Density-enhanced phosphatase 1; DEP1; DEP-1; CD148
Class: Phosphoric monoester hydrolase
EC number: EC 3.1.3.48
Function: Plays a role in cell adhesion, migration, proliferation and differentiation. Involved in vascular development. Regulator of macrophage adhesion and spreading. Positively affects cell-matrix adhesion. Positive regulator of platelet activation and thrombosis. Negative regulator of cell proliferation. Negative regulator of PDGF-stimulated cell migration; through dephosphorylation of PDGFR. Positive regulator of endothelial cell survival, as well as of VEGF-induced SRC and AKT activation; through KDR dephosphorylation. Negative regulator of EGFR signaling pathway; through EGFR dephosphorylation. Enhances the barrier function of epithelial junctions during reassembly. Negatively regulates T-cell receptor (TCR) signaling. Upon T-cell TCR activation, it is up-regulated and excluded from the immunological synapses, while upon T-cell-antigen presenting cells (APC) disengagement, it is no longer excluded and can dephosphorylate PLCG1 and LAT to down-regulate prolongation of signaling. Tyrosine phosphatase which dephosphorylates or contributes to the dephosphorylation of CTNND1, FLT3, PDGFRB, MET, RET (variant MEN2A), KDR, LYN, SRC, MAPK1, MAPK3, EGFR, TJP1, OCLN, PIK3R1 and PIK3R2.

Drugs by highest clinical status
Patented: US9340574, 7 (inhibitor)
